Disease: islet cell tumor
Species: Caenorhabditis elegans
Database: Alliance of Genome Resources disease annotations
Description: A pancreatic cancer that is located in the pancreatic islet cells.
Identifier: DOID:1799
Synonyms: endocrine pancreas cancer; islet cell neoplasm; islet cell tumour; islet of Langerhans tumor; malignant pancreatic endocrine tumor; malignant pancreatic endocrine tumour
Parent terms: is a neuroendocrine tumor; is a pancreatic cancer; is a Pancreatic Neoplasms
Child terms with annotated genes: pancreatic endocrine carcinoma (9); non-functioning pancreatic endocrine tumor (1)
Evidence codes: IEA electronic annotation

Associated genes (2):
- cdk-4 (Cyclin-dependent kinase 4 homolog): marker via orthology, IEA based on CDK4 (Hsa)
- xnp-1 (Transcriptional regulator ATRX homolog): marker via orthology, IEA based on ATRX (Hsa)

Further genes annotated to more specific terms (9):
- npr-28 (G-protein coupled receptors family 1 profile domain-containing protein)
- F11E6.8 (Protein kinase domain-containing protein;Serine-threonine/tyrosine-protein kinase catalytic domain-containing protein)
- R09B5.11 (Facilitated glucose transporter homolog)
- fdgt-1 (Facilitated glucose transporter protein 1)
- agt-1 (Methylated-DNA--protein-cysteine methyltransferase)
- npr-16 (G-protein coupled receptors family 1 profile domain-containing protein)
- daf-2 (Insulin-like receptor subunit beta;Protein kinase domain-containing protein;receptor protein-tyrosine kinase)
- npr-24 (G-protein coupled receptors family 1 profile domain-containing protein)
- npr-17 (putative G-protein coupled receptor C06G4.5)
